CTD Gene-Disease Associations
Organism: Homo sapiens
Source: Harmonizome
Disease-gene interactions from manually curated literature

## Amelogenesis Imperfecta, Hypomaturation Type, Iia2
Genes: MMP20

## Corneal Dystrophy, Fuchs Endothelial, 5
Genes: FECD5

## Generalized Epilepsy With Febrile Seizures Plus, Type 1
Genes: SCN1B, SCN1A, GABRD, GABRG2

## Muscular Dystrophy, Emery-Dreifuss
Genes: EMD, SYNE1, SYNE2, LMNA

## 22q11 Deletion Syndrome
A chromosomal disease that has_material_basis_in deletion polymorphisms at chromosome location 22q11 and is characterized by variable developmental problems and schizoid features. (Human Disease Ontology, DOID_12583)
Genes: FGF8

## Inflammatory Bowel Disease 24
Genes: IBD24

## Hereditary macular coloboma
Genes: NMNAT1

## Leukokeratosis, Hereditary Mucosal
Genes: KRT4, KRT13

## Pregnancy Complications, Cardiovascular
Genes: TNF, PRL, IL6, FAS, MYH7, ADRB1

## Hemochromatosis, Type 2A
Genes: HAMP, HJV

## Hepatitis, Alcoholic
Genes: TNF, CCL5

## Hypomagnesemia 4, Renal
Genes: EGF

## Peroxisomal Disorders
Genes: HSD17B4, PIPOX

## Myoclonic dystonia
Myoclonus-dystonia syndrome (MDS) is a rare movement disorder characterized by mild to moderate dystonia along with 'lightning-like' myoclonic jerks. (Orphanet Rare Disease Ontology, Orphanet_36899)
Genes: DRD2, SGCE

## EPILEPSY, HOT WATER, 1
Genes: HWE1

## Microphthalmia, Syndromic 3
Genes: SOX2

## Periodontal Diseases
Genes: CTSC, NRN1, BDNF, CREB1, DBH

## Pantothenate Kinase-Associated Neurodegeneration
A neurodegenerative disease that is characterized by an abnormal accumulation of iron in the brain and progressive degeneration of the nervous system. (Human Disease Ontology, DOID_3981)
Genes: PANK2

## Major Affective Disorder 2
Genes: MAFD2

## Inflammatory Bowel Disease 17
Genes: IL23R

## Keratosis Palmoplantaris Striata II
Genes: DSP

## Polyhydramnios, Megalencephaly, And Symptomatic Epilepsy
Genes: STRADA

## Corneal Dystrophy, Crystalline, of Schnyder
Genes: UBIAD1

## Fructose Intolerance
Genes: ALDOB

## Inflammatory Bowel Disease 21
Genes: IBD21

## Balkan Nephropathy
An interstitial nephritis endemic to the regions along the Danube river, in the modern countries of Croatia, Bosnia and Herzegovina, Serbia, Romania and Bulgaria. (Human Disease Ontology, DOID_3052)
Genes: TP53

## Nemaline Myopathy 7
Genes: CFL2

## Heat Stress Disorders
Genes: HSPA1A

## Amelogenesis Imperfecta, Type Ic
Genes: ENAM

## Aneurysm, Intracranial Berry, 6
Genes: ANIB6

